Organism: Homo sapiens
Source: DisGeNET, all sources
Class: Finding

Score 0.3 or more (5):
DDX6, L1CAM, SOD1, MSL3, TTC19

Score 0.1 to 0.3 (138):
AARS1, ATP1A3, ATP2B3, ATP6V1A, ATP7A, KIF1A, CACNA1A, CACNA1B, CAPN1, CHD3, CLCN4, CLTC, CRAT, CREBBP, DAB1, DAG1, DHPS, DNM1, EEF1A2, EIF2B1, EP300, EXT2, FGF12, GABRB2, GABRG2,
GARS1, GJB1, GJB2, GRIN2D, HTT, KCNA2, KCNB1, MAPT, MGAT2, MIPEP, MME, NTRK2, PAK1, PCNA, PMP22, PPP2R2B, PPP3CA, PRNP, PEX2, ALDH18A1, ATXN8OS, SCN2A, SCN3A, SCN8A, SGCA,
SLC1A2, SMS, SOX11, SPG7, STXBP1, TPI1, TRPC3, XRCC1, YWHAG, PDHX, AP3B2, GAN, PLA2G6, PRKRA, SUCLG1, SYNGAP1, SYNJ1, MCM3AP, EIF2B4, EIF2B3, EIF2B2, EIF2B5, CACNA1G, HERC2, AIFM1,
RAB11B, RUBCN, MATR3, ATP6AP2, STUB1, STAG2, KIF1C, KDM5B, PDE10A, CNKSR2, TRAK1, DHX30, MAST1, MAPK8IP3, PMPCA, CAMTA1, SZT2, CIZ1, ATXN10, PARS2, NECAP1, SACS, BSCL2, CYFIP2, DCPS,
GLRX5, ACTL6B, WWOX, DPM3, P4HTM, DARS2, PNPO, CWF19L1, PACS1, VAC14, KCNQ5, HACE1, ZSWIM6, ARV1, BCL11B, REEP1, UBA5, DHDDS, OPA3, DDHD1, SHANK3, CYP2U1, NUS1, ADSS1, MTFMT,
HGSNAT, VPS13B, VWA3B, SAMD9L, RNASEH1, SYT14, SLC13A5, JMJD8, ASPNAT, HCN1, PTPRQ, CCDC88C, ATXN8

Disease: Gait, Unsteady
UMLS: C0231686
